GOBP_PUTRESCINE_METABOLIC_PROCESS
Homo sapiens, MSigDB 2026.2.Hs, GO biological process

putrescine metabolic process

Exact source: GO:0009445

Members (6):
- AOC1 (amine oxidase copper containing 1)
- AZIN1 (antizyme inhibitor 1)
- AZIN2 (antizyme inhibitor 2)
- ODC1 (ornithine decarboxylase 1)
- PAOX (polyamine oxidase)
- SAT1 (spermidine/spermine N1-acetyltransferase 1)
